Axenfeld-Rieger syndrome type 3
Homo sapiens, Rat Genome Database disease ontology annotations

An Axenfeld-Rieger characterized by an anteriorly displaced Schwalbe line, the presence of another ocular anomaly (hypoplasia of iris stroma, corectopia, or iridocorneal adhesions), and nonocular anomalies including maxillary hypoplasia, hypodontia, microdontia, protuberant periumbilical skin, sensorineural hearing loss, and congenital cardiac or renal anomalies syndrome that has material basis in heterozygous mutation in the FOXC1 gene on chromosome 6p25.

Identifier: DOID:0110122
Synonyms: anterior chamber cleavage syndrome; anterior segment mesenchymal dysgenesis; Axenfeld-Rieger anomaly with cardiac defects and/or sensorineural hearing loss; RIEG3; Rieger syndrome type 3
Parent terms: is a Axenfeld-Rieger syndrome
Evidence codes: IAGP association of genotype and phenotype; ISS sequence or structural similarity

Genes annotated directly (3):
- BMP4 (bone morphogenetic protein 4): ISS from MouseDO
- IFT140 (intraflagellar transport 140): IAGP from ClinVar PMID:25741868
- FOXC1 (forkhead box C1): IAGP from ClinVar; IAGP from OMIM; IAGP from ClinVar PMID:11170889; 17 more
